microRNA family: miR-379-5p/1193-5p
Species: Mus musculus
Database: TargetScan Mouse
Method: predicted from conserved seed matches in 3' UTRs; 8mer sites are usually the strongest, then 7mer-m8 and 7mer-A1

Predicted targets whose best site is 7mer-1a (30):
Olfm3, Asxl3, Lingo2, Arhgef17, Gm49322, Ccnyl1, Kcnb1, Foxf2, Papln, D430041D05Rik, Usp3, Celf5, Cd8b1, Mgst1, H3f3b, Hspa5, Elmod2, Lrrc8c, Zmym4, Tbc1d15, Snx11, Naa15, Ube2q1, Tbp, Socs2,
Hlcs, Ybx1, Maml1, Rab2a, Prkaa1

Predicted targets whose best site is 7mer-m8 (33):
- Commd1b
- Lpgat1 (lysophosphatidylglycerol acyltransferase 1)
- Rapgef5 (Rap guanine nucleotide exchange factor (GEF) 5)
- Inpp5f (inositol polyphosphate-5-phosphatase F)
- Fbxo32 (F-box protein 32)
- Htr1d (5-hydroxytryptamine (serotonin) receptor 1D)
- Adamts15 (ADAM metallopeptidase with thrombospondin type 1 motif 15)
- Zbtb26 (zinc finger and BTB domain containing 26)
- Ctf2 (cardiotrophin 2)
- Med13 (mediator complex subunit 13)
- Marchf9 (membrane associated ring-CH-type finger 9)
- Glud1 (glutamate dehydrogenase 1)
- Tomt (transmembrane O-methyltransferase)
- Ror1 (receptor tyrosine kinase-like orphan receptor 1)
- Pitpnm3 (PITPNM family member 3)
- Capza2 (capping actin protein of muscle Z-line subunit alpha 2)
- Igf1r (insulin-like growth factor I receptor)
- Slc20a1 (solute carrier family 20, member 1)
- Insr (insulin receptor)
- Cacfd1 (calcium channel flower domain containing 1)
- Homer2 (homer scaffolding protein 2)
- Itpripl1 (inositol 1,4,5-triphosphate receptor interacting protein-like 1)
- Zbtb16 (zinc finger and BTB domain containing 16)
- Hmbox1 (homeobox containing 1)
- Fign (fidgetin)
- Edem3 (ER degradation enhancer, mannosidase alpha-like 3)
- Lin28b (lin-28 homolog B)
- Fignl2 (fidgetin-like 2)
- Gdf6 (growth differentiation factor 6)
- Foxp2 (forkhead box P2)
- Mindy2 (MINDY lysine 48 deubiquitinase 2)
- Ndufb9 (NADH:ubiquinone oxidoreductase subunit B9)
- Greb1l (growth regulation by estrogen in breast cancer-like)

Predicted targets whose best site is 8mer (38):
Aak1 Abcc4 Adgrl3 Brwd3 Cdkn2aip Cntnap5b Cntnap5c Efcab8 Eif4g2 Esrp1 Fap Fgd4 Garem1 Kcnj1 Kctd6 Kng2 Lime1 Map3k20 Mog Mtcl2 Nfatc3 Pcca Pcdh17 Pcgf5 Ppil4
Ranbp10 Selp Sema3a Skp1 Tenm1 Tex2 Tgfb2 Tnrc6b Tsc22d2 Ube2e3 Ubiad1 Uprt Vps26a
